Slc15a4
Mus musculus, miEAA, miRTarBase mature

microRNAs (2):
mmu-miR-149-5p mmu-miR-24-3p
